Organism: Homo sapiens
Source: Enrichr library Orphanet Augmented 2021
Set type: genes associated with a disease
Resource: http://www.orphadata.org/

Genes (101):
- GPR161 (G protein-coupled receptor 161)
- TMEFF1 (transmembrane protein with EGF like and two follistatin like domains 1)
- MAGED4 (MAGE family member D4)
- NKAIN4 (sodium/potassium transporting ATPase interacting 4)
- FGD1 (FYVE, RhoGEF and PH domain containing 1)
- CTXN1 (cortexin 1)
- FMN2 (formin 2)
- CRMP1 (collapsin response mediator protein 1)
- MAP1B (microtubule associated protein 1B)
- MAGED4B (MAGE family member D4B)
- PHF21B (PHD finger protein 21B)
- EFNB3 (ephrin B3)
- CHN1 (chimerin 1)
- TAGLN3 (transgelin 3)
- CBARP (CACN subunit beta associated regulatory protein)
- TMEM35A (transmembrane protein 35A)
- ST8SIA2 (ST8 alpha-N-acetyl-neuraminide alpha-2,8-sialyltransferase 2)
- APLP1 (amyloid beta precursor like protein 1)
- IGFBPL1 (insulin like growth factor binding protein like 1)
- DBN1 (drebrin 1)
- MAP6 (microtubule associated protein 6)
- LRCH2 (leucine rich repeats and calponin homology domain containing 2)
- PCDHB10 (protocadherin beta 10)
- UCHL1 (ubiquitin C-terminal hydrolase L1)
- PFN2 (profilin 2)
- SEZ6L2 (seizure related 6 homolog like 2)
- PCDHA2 (protocadherin alpha 2)
- KIF1A (kinesin family member 1A)
- CLIP3 (CAP-Gly domain containing linker protein 3)
- LRRC4B (leucine rich repeat containing 4B)
- SCG2 (secretogranin II)
- MEIS3 (Meis homeobox 3)
- DPYSL4 (dihydropyrimidinase like 4)
- NACAD (NAC alpha domain containing)
- CCDC184 (coiled-coil domain containing 184)
- ASTN1 (astrotactin 1)
- NYAP1 (neuronal tyrosine phosphorylated phosphoinositide-3-kinase adaptor 1)
- FBLL1 (fibrillarin like rRNA 2'-O-methyltransferase 1)
- FAM171A2 (family with sequence similarity 171 member A2)
- TCEAL7 (transcription elongation factor A like 7)
- DCLK1 (doublecortin like kinase 1)
- MTCL3 (MTCL family member 3)
- CDH2 (cadherin 2)
- TUBB3 (tubulin beta 3 class III)
- CNIH2 (cornichon family AMPA receptor auxiliary protein 2)
- FJX1 (four-jointed box kinase 1)
- PURG (purine rich element binding protein G)
- ZDHHC22 (zDHHC palmitoyltransferase 22)
- KIF5A (kinesin family member 5A)
- INA (internexin neuronal intermediate filament protein alpha)
- SULT4A1 (sulfotransferase family 4A member 1)
- LYPD1 (LY6/PLAUR domain containing 1)
- NLGN2 (neuroligin 2)
- BRSK1 (BR serine/threonine kinase 1)
- C2CD4C (C2 calcium dependent domain containing 4C)
- MAGEL2 (MAGE family member L2)
- NCAN (neurocan)
- PNMA8A (PNMA family member 8A)
- KIAA1549L (KIAA1549 like)
- CERS1 (ceramide synthase 1)
- LINGO1 (leucine rich repeat and Ig domain containing 1)
- TUBA1A (tubulin alpha 1a)
- KCNQ2 (potassium voltage-gated channel subfamily Q member 2)
- ZCCHC12 (zinc finger CCHC-type containing 12)
- FAM171B (family with sequence similarity 171 member B)
- TENM3 (teneurin transmembrane protein 3)
- RHBDL3 (rhomboid like 3)
- NCS1 (neuronal calcium sensor 1)
- NUDT11 (nudix hydrolase 11)
- FNDC4 (fibronectin type III domain containing 4)
- TUBB2B (tubulin beta 2B class IIb)
- REEP2 (receptor accessory protein 2)
- ARNT2 (aryl hydrocarbon receptor nuclear translocator 2)
- SYT1 (synaptotagmin 1)
- STMN2 (stathmin 2)
- DPYSL3 (dihydropyrimidinase like 3)
- RCOR2 (REST corepressor 2)
- IGDCC4 (immunoglobulin superfamily DCC subclass member 4)
- TMEM59L (transmembrane protein 59 like)
- MMP16 (matrix metallopeptidase 16)
- KIF3C (kinesin family member 3C)
- NES (nestin)
- NEFM (neurofilament medium chain)
- ADGRB2 (adhesion G protein-coupled receptor B2)
- SRRM3 (serine/arginine repetitive matrix 3)
- GAL3ST3 (galactose-3-O-sulfotransferase 3)
- MAPK8IP1 (mitogen-activated protein kinase 8 interacting protein 1)
- NRSN2 (neurensin 2)
- PNMA2 (PNMA family member 2)
- PTN (pleiotrophin)
- B4GALNT4 (beta-1,4-N-acetyl-galactosaminyltransferase 4)
- TUBB2A (tubulin beta 2A class IIa)
- TMEM132A (transmembrane protein 132A)
- NKAIN1 (sodium/potassium transporting ATPase interacting 1)
- CORO2B (coronin 2B)
- TMEM151B (transmembrane protein 151B)
- GAP43 (growth associated protein 43)
- PLPPR5 (phospholipid phosphatase related 5)
- PCDHA3 (protocadherin alpha 3)
- CACNG7 (calcium voltage-gated channel auxiliary subunit gamma 7)
- NDRG4 (NDRG family member 4)

Gene list: Tubulinopathy-associated dysgyria ORPHA:467166
